microRNA: rno-miR-3084a-1-5p
Species: Rattus norvegicus
Database: miRDB v6.0
Method: targets predicted by MirTarget, scored from 50 to 100; a score above 80 is most likely real

Predicted targets, score 80 to 90 (27):
Timm21, Irx6, Mphosph9, Grm3, Pi15, Hps3, Pggt1b, Rbck1, Xkr6, Lefty1, Gtf2f2, Ephb1, Slc7a11, Per2, Pigh, Zdhhc2, Tpgs2, Snx27, Sdcbp, Zbtb25, Nono, Usp29, Mmp12, Irf2bp1, Ppp2r1b,
Ccng1, Dhrs7l1

Predicted targets, score 90 to 100 (9):
Csde1, Dpy30, Efna4, Etf1, Laptm5, Ncor2, Ola1, Psmd7, Ybx3
